# ERF5 (AT5G47230)

Organism: Arabidopsis thaliana
Source: AGRIS AtRegNet

DAP-seq targets, PMID 27203113 (700):
4CL1, ABCG16, ABCG40, ABCG6, ABS2, ACBP2, ACD1, ADT4, AGO1, AGO2, AGO3, AGP23, AHL1, AIL5, AKINBETA1, AMT1;3, APK4, APL, APRR2, ARO2, ARP6, AT-HSFB2B, At17.1, AT1G01453, AT1G01980,
AT1G01990, AT1G02110, AT1G02370, AT1G02710, AT1G02810, AT1G04360, AT1G04445, AT1G04930, AT1G05020, AT1G05135, AT1G05270, AT1G07280, AT1G10350, AT1G10990, AT1G11540, AT1G11850, AT1G11930, AT1G12030, AT1G12500, AT1G13820, AT1G14330, AT1G14780, AT1G15230, AT1G15260, AT1G15800,
AT1G15830, AT1G15840, AT1G16310, AT1G16510, AT1G16870, AT1G18280, AT1G18680, AT1G19230, AT1G19620, AT1G20110, AT1G20290, AT1G21140, AT1G21500, AT1G22160, AT1G22540, AT1G23390, AT1G25510, AT1G26090, AT1G26100, AT1G27090, AT1G27210, AT1G27590, AT1G27930, AT1G30780, AT1G32890,
AT1G33110, AT1G33250, AT1G34315, AT1G34630, AT1G35780, AT1G36395, AT1G42500, AT1G44191, AT1G44224, AT1G48610, AT1G48750, AT1G48960, AT1G49580, AT1G49750, AT1G49900, AT1G51370, AT1G51580, AT1G52087, AT1G53610, AT1G53620, AT1G54200, AT1G54215, AT1G56060, AT1G56190, AT1G56500,
AT1G56540, AT1G58020, AT1G60020, AT1G62240, AT1G63060, AT1G63550, AT1G64100, AT1G64380, AT1G64500, AT1G65070, AT1G65230, AT1G65810, AT1G65950, AT1G66480, AT1G66820, AT1G67035, AT1G67420, AT1G67570, AT1G67700, AT1G67860, AT1G67865, AT1G68500, AT1G70620, AT1G71280, AT1G71370,
AT1G75000, AT1G75050, AT1G75550, AT1G76270, AT1G77200, AT1G77855, AT1G77940, AT1G78410, AT1G78910, AT1G79245, AT1G79630, AT1G80120, AT1G80130, AT1G80450, AT2G01023, AT2G01480, AT2G02061, AT2G04090, AT2G04190, AT2G05580, AT2G07880, AT2G11005, AT2G12060, AT2G13440, AT2G15420,
AT2G18820, AT2G20110, AT2G20350, AT2G22270, AT2G22590, AT2G23390, AT2G23672, AT2G24420, AT2G24580, AT2G25130, AT2G25760, AT2G25800, AT2G26135, AT2G27080, AT2G27260, AT2G27310, AT2G27580, AT2G28600, AT2G28810, AT2G29210, AT2G30560, AT2G32415, AT2G32600, AT2G33550, AT2G34970,
AT2G35570, AT2G35637, AT2G35640, AT2G35920, AT2G36210, AT2G36220, AT2G36950, AT2G37000, AT2G37110, AT2G38330, AT2G40400, AT2G40765, AT2G41225, AT2G41750, AT2G42040, AT2G43800, AT2G45630, AT2G46490, AT2G47895, AT2G47970, AT2G48030, AT2G48075, AT2G48080, AT2G48160, AT3G01410,
AT3G01516, AT3G01630, AT3G01705, AT3G01730, AT3G01750, AT3G02100, AT3G02740, AT3G02910, AT3G03000, AT3G03550, AT3G03680, AT3G03920, AT3G04140, AT3G05470, AT3G06130, AT3G06750, AT3G06780, AT3G07025, AT3G07120, AT3G07565, AT3G07910, AT3G09000, AT3G09060, AT3G09180, AT3G09630,
AT3G10040, AT3G10470, AT3G11420, AT3G11690, AT3G12502, AT3G13780, AT3G14067, AT3G14480, AT3G15640, AT3G15780, AT3G16280, AT3G16510, AT3G17130, AT3G17950, AT3G18060, AT3G18145, AT3G18360, AT3G18950, AT3G19010, AT3G19100, AT3G19320, AT3G21215, AT3G21352, AT3G21755, AT3G22800,
AT3G22968, AT3G22970, AT3G23450, AT3G23940, AT3G24480, AT3G25030, AT3G25240, AT3G25577, AT3G26130, AT3G26700, AT3G26770, AT3G27416, AT3G28330, AT3G29300, AT3G29776, AT3G32465, AT3G33055, AT3G33058, AT3G33575, AT3G41761, AT3G41979, AT3G42057, AT3G43520, AT3G44140, AT3G44326,
AT3G44950, AT3G45770, AT3G48800, AT3G48980, AT3G49370, AT3G50140, AT3G50250, AT3G50790, AT3G51290, AT3G51720, AT3G52605, AT3G52610, AT3G53840, AT3G54510, AT3G54630, AT3G55690, AT3G55840, AT3G56130, AT3G57500, AT3G57830, AT3G58140, AT3G58630, AT3G58960, AT3G60320, AT3G60410,
AT3G62570, AT3G63095, AT3G63390, AT4G01410, AT4G02100, AT4G02370, AT4G02820, AT4G02940, AT4G03890, AT4G04925, AT4G06700, AT4G07890, AT4G07931, AT4G07950, AT4G08540, AT4G11430, AT4G11870, AT4G12050, AT4G12520, AT4G13720, AT4G14301, AT4G16150, AT4G16215, AT4G16750, AT4G16790,
AT4G17680, AT4G17790, AT4G18660, AT4G18670, AT4G19270, AT4G21437, AT4G24610, AT4G24970, AT4G25170, AT4G25410, AT4G25585, AT4G26480, AT4G28020, AT4G29240, AT4G30097, AT4G30370, AT4G31010, AT4G32030, AT4G32220, AT4G32460, AT4G32800, AT4G33970, AT4G34265, AT4G36210, AT4G36750,
AT4G36988, AT4G38760, AT4G39955, AT5G01790, AT5G03380, AT5G03660, AT5G04970, AT5G06280, AT5G06380, AT5G07730, AT5G09560, AT5G10340, AT5G11550, AT5G12340, AT5G13100, AT5G13760, AT5G14230, AT5G14690, AT5G14720, AT5G14920, AT5G16235, AT5G16740, AT5G17070, AT5G17350, AT5G19050,
AT5G19090, AT5G19900, AT5G20860, AT5G22850, AT5G22870, AT5G23575, AT5G24430, AT5G25070, AT5G25800, AT5G26622, AT5G26960, AT5G27690, AT5G28237, AT5G31804, AT5G32470, AT5G32520, AT5G33230, AT5G33441, AT5G33533, AT5G35170, AT5G35660, AT5G37445, AT5G38820, AT5G41130, AT5G41940,
AT5G42250, AT5G42490, AT5G42635, AT5G43020, AT5G43870, AT5G44060, AT5G44260, AT5G49138, AT5G49840, AT5G50360, AT5G50860, AT5G51190, AT5G52430, AT5G52950, AT5G53440, AT5G55040, AT5G55060, AT5G55580, AT5G56460, AT5G57070, AT5G57080, AT5G57710, AT5G58400, AT5G58520, AT5G58900,
AT5G59070, AT5G60460, AT5G60800, AT5G62210, AT5G62650, AT5G62720, AT5G64230, AT5G64320, AT5G64420, AT5G64430, AT5G65990, AT5G66560, AT5G66770, AT5G67000, AT5G67020, AT5G67290, AT5MAT, ATB' ALPHA, ATH9, ATHB13, ATL5, ATRER1C1, AUF1, B73, BAG1,
BAP2, BBX15, BBX18, BEN1, BGAL10, BLH2, BRXL4, BSK1, BSK4, BSL2, BTS, BZIP60, CAO, CAT6, CBF2, CCD8, CCR1, CDC48C, CEJ1, CIL, CINV1, CIP8, CIPK18, CIPK4, CKX4,
CKX7, CLT3, CNGC6, COL5, CP33, CRF1, CSDP1, CSLC12, CSLD4, CSLE1, CSP41A, CYCD5;1, CYP71B21, CYP86A2, DAA1, DEAR2, DIN10, DJ1F, DOF2.4, DOF4.7, DOT1, E2F3, ECI1, EDL3, EDS16,
EIF2, EIF4G, ELF7, EMB1135, emb1796, EMB1968, EMB2219, EMB3131, EMB3143, ENDO5, ENODL17, ERF-1, ERF38, ERF4, ERF8, EXO70D3, EXP3, EXPA12, EXPA5, FAC1, FBH4, FH4, FH6, FOLT1, FRB1,
FTRA1, GAE6, GATL6, GATL7, GDPD4, GH9B13, GIK, GLT1, GPAT5, GPP1, GR, GR-RBP3, GRP2, GRP23, GRP7, GSL05, GSL1, GT18, HAM3, HAT22, HAT9, HB22, HB5, HB6, HCF243,
HEC1, HKL3, HMT-1, HON5, HOS3-1, HSF4, HVA22K, ICK3, IMS1, IPT5, iqd21, IQD22, IQD24, KNAT3, KT5, LAC10, LACS6, LARP1c, LBD11, LBD20, LCR66, LGO, LRP1, LRX3, LSH1,
LSU3, LYK4, MAMI, MC2, MCM4, MED22B, MEE9, MGT4, MIF2, Mik, MKS1, MS5, mtLPD2, MTO1, MTR4, MYB73, NAC052, NAC075, NAM, NDL1, NDT1, NHL3, NPR1, NPX1, NRT1.1,
NST-K1, NTRA, NTRB, NTT, NUP1, OBP4, OFP1, OFP12, ORA47, ORC1A, OTP43, PAA1, PAB3, PAB8, PDE331, PDS1, PERK13, PERK5, PERK8, PHB4, PHOT1, Phox4, PHT4;3, PIF4, PIL5,
PIN4, PLSP1, PMAT2, PME3, PSAD-2, PSBP-1, PTAC13, PTAC17, PTP1, PUB38, PXY, RABA4C, RAP2.1, RAP2.10, RAP2.9, RBP45B, RBP47C, RBP47C', RCF3, REF6, RHA3A, RHA3B, ROH1, ROP9, ROPGEF12,
RPA2, RSW10, RSZ22, RUP2, RUS1, SAUR21, SCR, SIM, SK20, SMT3, SOB3, SOS5, SPPL5, SR1, SRP3, ST4A, STP12, SUVR4, SWI1, TAAC, TAF15b, TAPX, TCP14, TCP3, TCP4,
TCP8, TCP9, TH1, TINY2, TIP4;1, TLP-3, TLP11, TLP9, TMM, TRM13, TRM25, TTA1, U11/U12-31K, U2B'', UCC3, UGT78D1, UGT89B1, UMAMIT11, UMAMIT2, UNE17, UTR1, WOX12, WRKY28, XK-2, XXT3
